Organism: Saccharomyces cerevisiae S288C
Source: Saccharomyces Genome Database phenotype annotations

Genes whose perturbation gives this phenotype (6):
- AIM45 (Aim45p): null, classical genetics, nonfermentable carbon source, growth is faster than wild-type on acetate, fumarate, lactate, succinate, pyruvate, and malate PMID:21253464
- CIR2 (electron-transferring-flavoprotein dehydrogenase): null, classical genetics, nonfermentable carbon source, growth is faster than wild-type on acetate, fumarate, ethanol, lactate, succinate, pyruvate, malate, PMID:21253464
- HCM1 (Hcm1p): overexpression, classical genetics, increased oxygen consumption during exponential phase due to a metabolic shift PMID:20847055
- DPL1 (sphinganine-1-phosphate aldolase DPL1): null, classical genetics PMID:10329480
- CIR1 (Cir1p): null, classical genetics, nonfermentable carbon source, growth is faster than wild-type on fumarate PMID:21253464
- ATP2 (F1F0 ATP synthase subunit beta): activation, classical genetics, non-fermentable carbon source, increased growth rate on glycerol-containing media PMID:36030696

Further genes annotated to more specific terms (135):
RAD10, RAD59, RPL8B, SCD6, ARP8, TPP1, AIM29, RAD55, REI1, LST7, TRK1, TRM9, GIM4, MUS81, IRC15, DHH1, ARF1, UPS1, RPL24B, YGR054W, RPL11B, RTT101, PSY1, EFT2, MTC7,
RPS4B, RPS18B, IKI3, JJJ1, YNL109W, MMS1, NST1, IDP3, RPS30A, LSM7, TSR3, ELP3, CBC2, ATS1, LSM1, YPK1, RPS24B, RRP8, RPL31B, POM34, YMR193C-A, VPS72, RPL34A, PFD1, RPL20A,
REX3, URA7, DBP3, RPA14, RPS8A, CHL1, STL1, SND3, YML094C-A, YDL041W, YCR064C, RPP2A, RPL37B, CCR4, CWC27, YPL080C, SCP160, RPL19B, FPS1, SIN4, YGL072C, ALD6, CIN8, RPN4, RPL35B,
NEW1, NUT1, PUF6, ACL1, RPL17B, IRC13, RQC1, SRB2, REG1, NOP12, RPL36A, RPA34, RAD23, YML012C-A, TOP1, ISR1, ACE2, CLB5, LYS9, VAC8, ULS1, YGR064W, YNL226W, YGR122W, RPS29A,
SWM2, YPL062W, PAC10, RPS11B, GID12, ECM30, RMR1, BMH1, RAD18, RPS23A, FYV12, PEX10, NUP2, RPS6B, CCW12, RPS0A, MDM35, RPS30B, BIM1, RPL8A, RAD57, RPL24A, RPL4A, TUB3, RPP1B,
RPS14A, BRR1, SPT4, ELM1, YBL071C, RPS17B, SYO1, IST3, YBR277C, TMA19

Phenotype: respiratory growth: increased rate
Growth while utilizing a nonfermentable carbon source.
Child terms with annotated genes: respiratory growth: increased rate (ethanol | glycerol) (133); respiratory growth: increased rate (glycerol) (2)
